Transcription factor: NKX6-2 (NK6 homeobox 2)
Species: Homo sapiens
Database: ChEA3 tissue library, urinary
Content: genes co-expressed with the factor in samples of this tissue

Co-expressed genes (300):
PFN1P3, PPP1R2P1, RP11-382B18.5, FAM238A, PARP4P3, LGALS9DP, ENPP7P1, OR52H2P, RP11-236F9.2, SIGLEC22P, TRGV2, RP11-402G3.5, RP11-402G3.3, CTD-2313N18.7, MRPL35P3, PFN1P4, RP11-403P17.5, MIPEPP3, DEFB109D, ANTXRLP1, PKD1L3, RP11-505K9.4, RP11-508N22.9, AC005779.2, RP11-303G3.6,
IDSP1, AC016582.2, TSTD3P, RPL23AP53, CTC-295J13.3, RFPL1, H3P4, PFN1P6, REP15, RP11-506K19.1, RP11-77K12.5, RP4-614O4.11, PHF24, BMS1P21, CCDC192, AC131097.4, DEFB109B, FAM187B2P, SPTLC1P1, AP002884.2, RP11-369J21.13, TRGV1, HCG27, CTD-2285G11.1, ZNF705A,
GPR79P, PFN1P8, RP11-403I13.9, RP11-795F19.5, RP5-937E21.8, RP11-81A22.5, AC130709.1, CHMP4A, RP11-885B4.2, GOLGA8M, PGBD4P3, HSFY2, CTXN2, RP11-474N8.9, SMURF2P1, BMS1P7, RP11-123K3.4, RP11-407P15.1, WASHC2FP, SYNJ2BP-COX16, PTCHD3P1, RP11-98L12.2, RPSAP41, RP1-37E16.12, RP11-23J9.7,
TEX21P, AC243587.1, HMGN2P5, MBL1P, RP11-404P21.9, RP11-193F5.4, ZNF705EP, RP11-472I20.5, HCG22, RP11-586K12.13, XX-FW81066F1.2, RP11-756A22.7, CCL27, RPS10P2, OR5BK1P, SRP54-AS1, GLUD1P2, AGAP10P, AC018804.6, PIK3R6, RP11-343C2.9, RP11-697N18.3, AC055876.1, RP1-302G2.5, PPP1R2,
CH17-13I23.3, FAM86FP, LA16C-306E5.2, LINC00674, CEP164P1, TRBV27, RP13-33H18.1, FAM86HP, RP11-301M17.1, INHCAP, AC023908.1, GLUD1P3, RP11-403F21.4, ATE1OSP, RP11-848G14.2, BLID, SPDYE18, RP3-465N24.5, TDH, MRPS31P4, IFITM4P, ULK4P2, RP11-266K4.1, ZBTB32, ADAM20P1,
MISFA, RP11-903H12.5, RPL23AP34, RP11-12A20.11, ARSLP1, RP11-1221G12.2, RP11-340E6.1, RP11-96L14.7, ADAM21, AC007272.3, ANOS2P, RP11-1223D19.2, TBC1D26, TEX12, BMS1P4, DEFB109A, RP11-84A14.6, SUGT1P1, RNASE4, TAS2R12P, RP11-763B22.3, RP11-727A23.8, AC090958.5, OR5AH1P, STRIP1,
CR848007.2, CTD-2207L17.1, TPTE2P3, ANG, OR52V1P, NUP210P3, RP11-157L3.6, EEF1DP7, CCDC150P1, RPS21P4, ULK4P1, RP11-55J15.2, AC092835.2, AC213203.1, RP11-643G16.4, RP4-777O23.3, GS1-259H13.13, TRGV3, FAM90A2P, RP11-274B21.13, OVCA2, RSU1P3, RP11-231C14.6, OR7E13P, TRGV5,
CTD-2666L21.1, RP11-58C22.1, RP11-73B2.6, RP11-727A23.1, VPS11, RPS4XP16, RRN3P2, RP11-529I21.2, GCSHP3, RP11-119D9.4, PGA5, OR2A1, RNASE3, ST7, RP11-244K5.6, FAM90A1, AC010547.9, RP11-403I13.4, RP3-370M22.8, RP11-134G8.6, YTHDF3, RPL23AP1, AP003419.11, C14orf180, C3orf86P,
RP11-672F9.1, RP11-23J9.6, BMS1P12, CYP2G1P, OR7E12P, RPL23AP51, MBL3P, SIGLEC16, HMGN2P28, XXBAC-BPG181B23.6, MICE, BTNL10P, RNASE2, RP11-15B24.3, PRSS51, CYP4F25P, RP11-295P9.13, AC129778.2, SERGEF, CHRM1, LMO7DN, AF011889.5, ZNF512, KRTAP5-2, AC027682.1,
RP11-27I1.4, RP11-574K11.31, RP11-69H7.2, OR7E47P, RP11-145E5.5, MBLAC1, UBE2L2, AC144568.4, TSSK1B, NR2E3, AC004381.8, RP11-529H20.3, WASHC2EP, FAM91A3P, NINJ2, RP11-605P22.1, RP11-113D6.10, ACYP2, RP11-458D21.5, KCNK4, IGHE, MYOT, GPR55, ZFP90, HLA-J,
AGAP13P, RAB40AL, GJA9, GPR146, UCHL3, AC009120.3, VMA12, UBXN8, SHISA6, RIOX1, ANKRD62P1, GLUD1P6, POM121L9P, E2F4, PTMAP4, RP11-119F19.4, C1QTNF9B, CCDC196, SRA1, RP11-100G15.10, RP11-108M9.5, RPS3AP34, RP11-104G3.2, RP3-511B24.5, RP11-464D20.2,
RP11-453E17.3, RP11-342A23.1, ZNRF2P2, EEF1DP2, RP11-495P10.10, IGKJ2, RP11-50E11.2, NPPA, NKAPP1, RP5-875O13.6, IFNWP19, AL365273.1, OR6E1P, SAPCD1, DCP1A, RP11-478C6.2, TRGV4, RP11-322E11.6, SVIL2P, PDE4DIPP4, NOL12, RP11-262H14.11, CSPG4P5, GPS2, HMGB1P35
